Stat4 (signal transducer and activator of transcription 4) (part 1 of 3)
Mus musculus, TFLink, small- and large-scale evidence

Targets (8267):
1110004F10Rik, 1500011B03Rik, 1700056E22Rik, 1700064H15Rik, 1700069L16Rik, 1810010H24Rik, 1810024B03Rik, 1810062G17Rik, 2010109A12Rik, 2200002D01Rik, 2210016L21Rik, 2310009B15Rik, 2310022A10Rik, 2310033P09Rik, 2310057M21Rik, 2410002F23Rik, 2610008E11Rik, 2610021A01Rik, 2700049A03Rik, 2810021J22Rik, 3110001I22Rik, 3110070M22Rik, 3300002I08Rik, 4833439L19Rik, 4921504E06Rik,
4930519G04Rik, 4930519P11Rik, 4930524J08Rik, 4930550C14Rik, 4930553M12Rik, 4930558K02Rik, 4931422A03Rik, 4933406P04Rik, 4933424G06Rik, 4933427D14Rik, 4933430I17Rik, 5730522E02Rik, 6430548M08Rik, 6430550D23Rik, 6820408C15Rik, 9130213A22Rik, 9130230L23Rik, 9430015G10Rik, 9530068E07Rik, 9930022D16Rik, A130051J06Rik, A330017A19Rik, A630001G21Rik, A630095N17Rik, A730061H03Rik,
A830005F24Rik, A930033H14Rik, AA474408, Aaas, Aacs, Aagab, Aak1, Aamdc, Aamp, Aar2, Aars1, Aars2, Aarsd1, Aasdh, Aasdhppt, Aatf, Abca1, Abca17, Abca2, Abca3, Abca7, Abcb1b, Abcb7, Abcb8, Abcb9,
Abcc10, Abcc4, Abcc5, Abcd1, Abcd4, Abce1, Abcf1, Abcf2, Abcf3, Abcg2, Abhd10, Abhd11, Abhd12, Abhd13, Abhd14b, Abhd16b, Abhd17b, Abhd17c, Abhd18, Abhd2, Abhd4, Abhd5, Abhd6, Abi1, Abi2,
Abi3, Abitram, Abl2, Ablim1, Abr, Abracl, Abraxas1, Abraxas2, Abt1, Abtb1, Acaa1a, Acaa2, Acaca, Acacb, Acad10, Acad12, Acad8, Acadsb, Acap2, Acap3, Acat2, Acbd3, Acbd4, Acbd5, Acbd6,
Acer2, Ache, Acin1, Aco2, Acot13, Acot2, Acot7, Acot8, Acot9, Acox1, Acox3, Acp1, Acp2, Acp5, Acp6, Acsf3, Acsl1, Acsl3, Acsl4, Actb, Actg1, Actl6a, Actn3, Actn4, Actr10,
Actr1a, Actr1b, Actr2, Actr3, Actr6, Acvr1b, Acvr1c, Acyp1, Ada, Adam10, Adam11, Adam15, Adam17, Adam3, Adam33, Adam8, Adamts14, Adamts17, Adamts3, Adamts6, Adamtsl5, Adap1, Adar, Adat1, Adat2,
Adck1, Adck5, Adcy3, Add1, Add3, Adgrd1, Adgrg1, Adh4, Adh5, Adipor1, Adipor2, Adk, Adnp, Adnp2, Ado, Adora2a, Adora2b, Adpgk, Adprh, Adprhl1, Adprm, Adprs, Adrb2, Adrm1, Adsl,
Adss1, Adss2, Aebp2, Aen, Aff1, Aff4, Afg1l, Afg2a, Afg3l1, Afg3l2, Afp, Aftph, Agbl3, Agfg1, Agfg2, Aggf1, Agk, Agl, Ago1, Ago2, Ago3, Agpat3, Agpat4, Agpat5, Agtpbp1,
Ahctf1, Ahcy, Ahcyl1, Ahcyl2, Ahdc1, Ahi1, Ahnak, Ahsa1, AI987944, Aifm1, Aig1, Aim2, Aimp1, Aimp2, Aire, Airim, Ajuba, Ak1, Ak2, Ak6, Ak9, Akap10, Akap11, Akap13, Akap7,
Akap8, Akap8l, Akap9, Akip1, Akirin1, Akirin2, Akna, Akr1b1, Akr7a5, Akt1, Akt1s1, Akt2, Aktip, Alad, Alas1, Alcam, Aldh18a1, Aldh1b1, Aldh2, Aldh3a2, Aldh6a1, Aldh7a1, Aldoa, Alg1, Alg10,
Alg11, Alg12, Alg14, Alg3, Alg5, Alg6, Alg8, Alg9, Alkbh1, Alkbh2, Alkbh3, Alkbh4, Alkbh5, Alkbh6, Alkbh7, Alms1, Aloxe3, Als2, Alyref, Alyref2, Amacr, Ambra1, Amd1, Amdhd1, Amdhd2,
Amfr, Amigo3, Ammecr1l, Amn1, Amotl2, Ampd2, Amz1, Amz2, Anapc1, Anapc10, Anapc11, Anapc13, Anapc15, Anapc16, Anapc2, Anapc4, Anapc5, Anapc7, Angel1, Angel2, Ank1, Ankfy1, Ankhd1, Ankib1, Ankle1,
Ankle2, Ankra2, Ankrd10, Ankrd12, Ankrd13a, Ankrd13c, Ankrd16, Ankrd17, Ankrd2, Ankrd22, Ankrd24, Ankrd28, Ankrd29, Ankrd34a, Ankrd35, Ankrd37, Ankrd39, Ankrd40, Ankrd42, Ankrd44, Ankrd46, Ankrd50, Ankrd6, Ankrd60, Anks3,
Ankzf1, Ano10, Ano6, Ano7, Ano8, Anp32a, Anp32e, Antkmt, Antxr2, Anxa11, Anxa3, Anxa4, Anxa5, Anxa6, Aoah, Aox1, Ap1ar, Ap1b1, Ap1g1, Ap1g2, Ap1m1, Ap1s1, Ap1s2, Ap1s3, Ap2a1,
Ap2a2, Ap2b1, Ap2m1, Ap2s1, Ap3b1, Ap3d1, Ap3m1, Ap3m2, Ap3s2, Ap4b1, Ap4e1, Ap4m1, Ap5b1, Ap5m1, Ap5s1, Ap5z1, Apaf1, Apba3, Apbb1ip, Apbb3, Apc, Apc2, Apeh, Apex1, Apex2,
Aph1a, Aph1b, Aph1c, Api5, Aplf, Aplp2, Apmap, Apobec1, Apobec3, Apobr, Apoo, Apool, Appl1, Appl2, Aprt, Aptx, Araf, Arap1, Arap2, Arb2a, Arc, Arcn1, Areg, Arf1, Arf2,
Arf3, Arf4, Arf6, Arfgap1, Arfgap2, Arfgap3, Arfgef1, Arfip1, Arfip2, Arfrp1, Arhgap1, Arhgap10, Arhgap11a, Arhgap12, Arhgap15, Arhgap17, Arhgap18, Arhgap19, Arhgap25, Arhgap27, Arhgap29, Arhgap30, Arhgap33, Arhgap39, Arhgap4,
Arhgap40, Arhgap45, Arhgdia, Arhgdib, Arhgef1, Arhgef10, Arhgef10l, Arhgef16, Arhgef17, Arhgef2, Arhgef4, Arhgef40, Arhgef5, Arhgef7, Arid1a, Arid1b, Arid2, Arid3a, Arid3b, Arid4a, Arid4b, Arid5a, Arih1, Arih2, Ark2n,
Arl1, Arl13b, Arl14ep, Arl15, Arl16, Arl3, Arl4a, Arl4c, Arl4d, Arl5a, Arl5b, Arl6, Arl6ip1, Arl6ip5, Arl6ip6, Arl8a, Arl8b, Armc1, Armc10, Armc5, Armc6, Armc7, Armc8, Armc9, Armcx3,
Armcx5, Armh3, Arnt, Arpc1a, Arpc1b, Arpc2, Arpc3, Arpc4, Arpc5, Arpc5l, Arpp19, Arrb1, Arrb2, Arrdc1, Arrdc2, Arrdc3, Arrdc4, Arsb, Arsg, Arsk, Art2b, Asap1, Asap3, Asb1, Asb13,
Asb15, Asb2, Asb3, Asb4, Asb6, Asb7, Ascc1, Ascc2, Ascc3, Ascl4, Asf1a, Asf1b, Ash1l, Asic3, Asnsd1, Asph, Aspm, Aspscr1, Aste1, Astl, Asxl1, Asxl2, Atad1, Atad2, Atad2b,
Atad3a, Atad5, Atat1, Atcay, Atf2, Atf3, Atf4, Atf5, Atf6, Atf6b, Atf7, Atf7ip, Atg10, Atg101, Atg13, Atg16l1, Atg16l2, Atg2a, Atg3, Atg4b, Atg4d, Atg5, Atg7, Atg9a, Atic,
Atl1, Atl2, Atl3, Atm, Atmin, Atn1, Atosa, Atosb, Atox1, Atp10a, Atp11a, Atp11b, Atp11c, Atp13a1, Atp13a3, Atp1a1, Atp1a2, Atp1b1, Atp1b3, Atp23, Atp2b1, Atp2b4, Atp2c1, Atp2c2, Atp5f1b,
Atp5f1c, Atp5f1d, Atp5f1e, Atp5mc1, Atp5mc2, Atp5mc3, Atp5me, Atp5mf, Atp5mj, Atp5mk, Atp5pb, Atp5pf, Atp5po, Atp6v0a1, Atp6v0a4, Atp6v0b, Atp6v0c, Atp6v0d1, Atp6v0d2, Atp6v1a, Atp6v1b2, Atp6v1c1, Atp6v1d, Atp6v1e1, Atp6v1f,
Atp6v1g1, Atp6v1g2, Atp6v1h, Atp7a, Atp7b, Atp8a1, Atp8b2, Atp8b4, Atp9a, Atp9b, Atpaf1, Atpaf2, Atr, Atraid, Atrip, Atrn, Atrnl1, Atxn10, Atxn1l, Atxn2, Atxn2l, Atxn3, Atxn7l1, Atxn7l2, Atxn7l3b,
AU040320, AU041133, Auh, Aunip, Aup1, Aurka, Aurkaip1, Avil, Avl9, Axdnd1, Axin1, Axin2, Axl, Azi2, Azin1, B230217C12Rik, B230307C23Rik, B2m, B3galnt2, B3galt6, B3gat3, B4galnt1, B4galt1, B4galt3, B4galt5,
B9d1, B9d2, Babam1, Babam2, Bacc1, Bach1, Bach2, Bad, Bag1, Bag4, Bag5, Baiap2, Baiap3, Bambi, Banf2, Banp, Bap1, Bard1, Batf, Batf2, Batf3, Bax, Baz1a, Baz1b, Baz2b,
BB014433, Bbc3, Bbip1, Bbof1, Bbs10, Bbs12, Bbs4, Bbs5, Bbs7, Bbs9, Bbx, BC025920, BC049762, Bcap29, Bcap31, Bcas2, Bcas3, Bccip, Bckdha, Bckdhb, Bcl10, Bcl11a, Bcl2, Bcl2a1c, Bcl2a1d,
Bcl2l1, Bcl2l11, Bcl2l13, Bcl3, Bcl6, Bcl7c, Bclaf1, Bcor, Bcorl1, Bcs1l, Bdh2, Bdp1, Becn1, Bend3, Bend5, Bend6, Best1, Bet1, Bet1l, Bfar, Bfsp2, Bhlhe40, Bicd2, Bicdl1, Bin2,
Bin3, Birc2, Birc3, Birc5, Birc6, Blcap, Blm, Blmh, Bloc1s2, Bloc1s3, Bloc1s4, Bloc1s5, Bloc1s6, Bltp1, Bltp3b, Blvrb, Blzf1, Bmal1, Bmi1, Bmp2k, Bmpr1a, Bmpr2, Bms1, Bmyc, Bnip1,
Bnip2, Bnip3, Bnip3l, Bod1, Bod1l, Bola1, Bola2, Bola3, Bop1, Bora, Borcs5, Borcs6, Borcs7, Bpgm, Bpnt1, Bptf, Braf, Brap, Brat1, Brca1, Brca2, Brcc3, Brd10, Brd2, Brd3,
Brd4, Brd8, Brd9, Brf1, Brf2, Bri3, Bri3bp, Brip1, Brix1, Brme1, Brms1, Brms1l, Brpf1, Brwd1, Brwd3, Bscl2, Bsdc1, Bsg, Bst2, Btaf1, Btbd1, Btbd10, Btbd16, Btbd19, Btbd6,
Btbd7, Btbd9, Btc, Btf3, Btf3l4, Btg1, Btg2, Btla, Btnl10, Btrc, Bub1b, Bub3, Bud13, Bud23, Bud31, Bysl, Bzw1, C1d, C1galt1c1, C1qtnf1, C1qtnf6, C1rl, C2, C2cd2, C2cd2l,
C2cd3, C2cd5, C730034F03Rik, C8g, Ca11, Ca12, Ca13, Ca9, Caap1, Cab39, Cab39l, Cabin1, Cables1, Cacfd1, Cacna1a, Cacna1g, Cacna1s, Cacnb2, Cacnb3, Cactin, Cacul1, Cacybp, Cadm1, Cadm4, Cage1,
Calcb, Calcoco1, Calcrl, Calm1, Calm2, Calm3, Calr, Calr3, Calu, Caly, Camk2a, Camk2b, Camk2d, Camk2n2, Camkk2, Camkmt, Caml, Camsap1, Camsap2, Camta1, Cand1, Cant1, Canx, Cap1, Capn10,
Capn15, Capn2, Capn5, Capns1, Caprin1, Caprin2, Capstert, Capza1, Capza2, Capzb, Card19, Card6, Carf, Carm1, Carmil1, Cars1, Cars2, Casc3, Caskin2, Casp2, Casp3, Casp4, Casp6, Casp7, Casp8,
Casp8ap2, Casp9, Cass4, Cast, Castor1, Cat, Catip, Catsper2, Catspere2, Catsperg1, Cbarp, Cbfb, Cbl, Cblc, Cbll1, Cbln1, Cbln3, Cbr3, Cbr4, Cbx1, Cbx5, Cbx7, Cbx8, Cc2d1a, Cc2d1b,
Ccar1, Ccar2, Ccdc107, Ccdc112, Ccdc117, Ccdc12, Ccdc122, Ccdc124, Ccdc126, Ccdc127, Ccdc134, Ccdc138, Ccdc14, Ccdc15, Ccdc150, Ccdc162, Ccdc163, Ccdc167, Ccdc174, Ccdc18, Ccdc184, Ccdc186, Ccdc191, Ccdc28a, Ccdc28b,
Ccdc33, Ccdc38, Ccdc40, Ccdc47, Ccdc50, Ccdc51, Ccdc57, Ccdc59, Ccdc6, Ccdc61, Ccdc62, Ccdc63, Ccdc66, Ccdc71, Ccdc71l, Ccdc73, Ccdc74a, Ccdc77, Ccdc78, Ccdc82, Ccdc83, Ccdc85b, Ccdc86, Ccdc87, Ccdc88c,
Ccdc9, Ccdc92, Ccdc93, Ccdc97, Ccin, Ccl1, Ccl25, Ccl27a, Ccl3, Ccl4, Ccl5, Ccm2, Ccna2, Ccnb1, Ccnc, Ccnd2, Ccnd3, Ccndbp1, Ccne1, Ccng1, Ccnh, Ccni, Ccnj, Ccnk, Ccnl1,
Ccnl2, Ccno, Ccnt1, Ccnt2, Ccny, Ccnyl1, Ccp110, Ccpg1, Ccr1, Ccr3, Ccr4, Ccr5, Ccr7, Ccr8, Ccr9, Ccs, Ccsap, Ccser2, Cct3, Cct4, Cct6b, Cct7, Cct8, Ccz1, Cd14,
Cd151, Cd160, Cd164, Cd1d1, Cd2, Cd200, Cd200r1, Cd200r3, Cd244a, Cd24a, Cd274, Cd28, Cd2ap, Cd2bp2, Cd300lb, Cd33, Cd37, Cd3e, Cd3g, Cd40, Cd40lg, Cd44, Cd47, Cd5, Cd52,
Cd53, Cd6, Cd68, Cd69, Cd74, Cd82, Cd84, Cd86, Cd96, Cdadc1, Cdan1, Cdc123, Cdc14a, Cdc14b, Cdc16, Cdc20, Cdc20b, Cdc23, Cdc25a, Cdc25c, Cdc26, Cdc34, Cdc37, Cdc37l1, Cdc42,
Cdc42se1, Cdc42se2, Cdc50a, Cdc5l, Cdc6, Cdc73, Cdca3, Cdca5, Cdca8, Cdh23, Cdh24, Cdin1, Cdip1, Cdipt, Cdiptos, Cdk1, Cdk10, Cdk11b, Cdk12, Cdk13, Cdk14, Cdk17, Cdk18, Cdk19, Cdk20,
Cdk2ap1, Cdk4, Cdk5, Cdk5r1, Cdk5rap1, Cdk5rap2, Cdk5rap3, Cdk6, Cdk7, Cdk8, Cdk9, Cdkal1, Cdkl3, Cdkn2a, Cdkn2aip, Cdkn2c, Cdkn2d, Cdnf, Cdon, Cdpf1, Cdr2, Cds2, Cdt1, Cdv3, Cdyl,
Cebpa, Cebpd, Cebpz, Cebpzos, Cemip, Cemip2, Cenatac, Cenpa, Cenpc1, Cenpe, Cenph, Cenpi, Cenpk, Cenpl, Cenpo, Cenpp, Cenpq, Cenps, Cenpt, Cenpu, Cenpw, Cep104, Cep112, Cep120, Cep128,
Cep131, Cep135, Cep152, Cep162, Cep20, Cep250, Cep295, Cep295nl, Cep350, Cep41, Cep55, Cep57, Cep63, Cep68, Cep70, Cep76, Cep78, Cep83, Cep85, Cep89, Cep95, Cep97, Cept1, Cers2, Cers4,
Cers5, Cers6, Cert1, Cetn2, Cetn4, Cfap119, Cfap126, Cfap144, Cfap20, Cfap210, Cfap298, Cfap300, Cfap36, Cfap410, Cfap46, Cfap52, Cfap54, Cfap57, Cfap61, Cfap97, Cfap97d1, Cfdp1, Cfl1, Cflar, Cfp,
Cgas, Cggbp1, Cgref1, Cgrrf1, Chac1, Chac2, Chaf1a, Chchd1, Chchd2, Chchd2l2, Chchd3, Chchd4, Chchd5, Chchd6, Chd1, Chd1l, Chd2, Chd7, Chd8, Chd9, Chek1, Chek2, Cherp, Chfr, Chid1,
Chit1, Chka, Chkb, Chmp1a, Chmp1b2, Chmp2a, Chmp2b, Chmp3, Chmp4b, Chmp5, Chmp6, Chmp7, Chordc1, Chp1, Chpf2, Chpt1, Chrac1, Chrna9, Chrnb1, Chst11, Chst12, Chsy1, Chtf18, Chtf8, Chtop,
Chuk, Churc1, Ciao1, Ciao2a, Ciao2b, Ciao3, Ciapin1, Cib1, Cic, Ciita, Cilk1, Cilp2, Cimip3, Cimip5, Cinp, Cip2a, Cipc, Cirbp, Cirsr, Cisd1, Cisd2, Cisd3, Cish, Cit, Cited2,
Ciz1, Ckap2l, Ckap5, Cks1b, Cks2, Clasp1, Clasp2, Clasrp, Clba1, Clcc1, Clcf1, Clcn2, Clcn3, Clcn6, Clcn7, Cldn12, Cldn24, Cldnd1, Cldnd2, Clec12a, Clec16a, Clec2d, Clec4g, Clic4, Clint1,
Clip2, Clk1, Clk3, Clk4, Cln3, Cln5, Cln6, Cln8, Clnk, Clns1a, Clp1, Clpb, Clpp, Clptm1, Clptm1l, Clpx, Clspn, Clta, Cltb, Cltc, Clu, Cluh, Clybl, Cmah, Cmc1,
Cmc4, Cmpk1, Cmpk2, Cmtm6, Cmtm7, Cmtr1, Cmtr2, Cnbd2, Cnbp, Cndp2, Cnep1r1, Cnih1, Cnih4, Cnksr3, Cnnm2, Cnnm4, Cnot1, Cnot10, Cnot11, Cnot12, Cnot2, Cnot3, Cnot4, Cnot6, Cnot6l,
Cnot7, Cnot8, Cnot9, Cnp, Cnppd1, Cnpy3, Cnpy4, Cnst, Cntd1, Cntfr, Cntrl, Cntrob, Coa4, Coa5, Coa6, Coa7, Coa8, Coasy, Cobll1, Cog1, Cog2, Cog3, Cog4, Cog5, Cog6,
Cog7, Cog8, Col15a1, Col1a1, Col26a1, Col27a1, Colgalt1, Commd1, Commd1b, Commd2, Commd3, Commd5, Commd6, Commd7, Commd8, Commd9, Comtd1, Cop1, Copa, Copb1, Copb2, Cope, Copg1, Cops2, Cops3,
Cops4, Cops5, Cops6, Cops7a, Cops7b, Cops8, Cops9, Copz1, Coq2, Coq3, Coq5, Coq6, Coq8a, Coq8b, Coq9, Coro1a, Coro2a, Coro6, Coro7, Cotl1, Cox10, Cox11, Cox14, Cox15, Cox16,
Cox17, Cox18, Cox19, Cox20, Cox4i1, Cox4i2, Cox5a, Cox5b, Cox5b-ps, Cox6c, Cox7a1, Cox7a2, Cox7a2l, Cox7c, Cox8a, Coxfa4l3, Cpap, Cpd, Cpeb2, Cpeb3, Cplane1, Cpm, Cpne1, Cpne3, Cpne6,
Cpne7, Cpox, Cpsf1, Cpsf2, Cpsf3, Cpsf4, Cpsf6, Cpsf7, Cpt1a, Cpt2, Cptp, Cr1l, Crabp2, Cradd, Cramp1, Crat, Crb3, Crbn, Creb1, Creb3, Creb3l2, Crebl2, Crebrf, Crebzf, Creg1,
Creld1, Creld2, Crem, Cript, Cripto, Crispld2, Crk, Crkl, Crlf1, Crlf2, Crlf3, Crls1, Crnkl1, Crocc, Crtam, Crtc1, Crtc2, Cry1, Cry2, Crybg2, Crygn, Cryl1, Cryz, Cryzl1, Cryzl2,
Cs, Csde1, Csf1, Csf2, Csgalnact1, Csgalnact2, Csk, Csnk1a1, Csnk1g2, Csnk2a1, Csnk2a2, Csnk2b, Cspp1, Csrnp1, Csrp1, Cst3, Cst7, Csta2, Csta3, Cstb, Cstdc2, Cstdc4, Cstf1, Cstf2, Cstf2t,
Cstf3, Ctbs, Ctc1, Ctcf, Ctdp1, Ctdsp1, Ctdspl2, Cth, Ctla2a, Ctla2b, Ctla4, Ctnna1, Ctnna3, Ctnnb1, Ctnnbl1, Ctps1, Ctr9, Ctsc, Ctsd, Ctse, Ctss, Ctsw, Ctu1, Ctu2, Ctxn2,
Cuedc2, Cul2, Cul3, Cul4a, Cul4b, Cul5, Cul7, Cuta, Cutc, Cwc25, Cwc27, Cwf19l2, Cxcl10, Cxcl11, Cxcr4, Cxcr6, Cxxc1, Cyb561a3, Cyb561d1, Cyb561d2, Cyb5d1, Cybc1, Cyc1, Cycs, Cyfip2,
Cyhr1, Cyld, Cyp1b1, Cyp20a1, Cyp2s1, Cyp2u1, Cyp46a1, Cyp4f13, Cyp51, Cyren, Cyrib, Cysltr2, Cystm1, Cyth1, Cyth2, Cyth4, Cytip, Czib, D16Ertd472e, D2hgdh, D3Ertd751e, D630036H23Rik, D630039A03Rik, D8Ertd738e, D930020B18Rik,
D930048N14Rik, Daam1, Dab2ip, Dach2, Dact3, Dad1, Daglb, Dap, Dap3, Dapk1, Dapk3, Dapp1, Dars1, Dars2, Daxx, Dazap1, Dazap2, Dbf4, Dbi, Dbil5, Dbndd2, Dbnl, Dbp, Dbr1, Dcaf1,
Dcaf10, Dcaf11, Dcaf12, Dcaf13, Dcaf15, Dcaf17, Dcaf5, Dcaf6, Dcakd, Dcbld2, Dclk1, Dclk2, Dclre1b, Dclre1c, Dcp1a, Dcp1b, Dcp2, Dcph1, Dcps, Dctd, Dctn1, Dctn3, Dctn4, Dctn5, Dctn6,
Dctpp1, Dcun1d3, Dcun1d4, Dcun1d5, Dda1, Ddb1, Ddhd1, Ddhd2, Ddi2, Ddias, Ddit3, Ddit4, Ddn, Ddost, Ddrgk1, Ddx1, Ddx10, Ddx11, Ddx17, Ddx18, Ddx19a, Ddx19b, Ddx20, Ddx21, Ddx23,
Ddx24, Ddx25, Ddx27, Ddx39a, Ddx39b, Ddx3x, Ddx41, Ddx42, Ddx46, Ddx47, Ddx49, Ddx50, Ddx51, Ddx52, Ddx54, Ddx55, Ddx56, Deaf1, Decr2, Dedd, Dedd2, Degs1, Dennd10, Dennd11, Dennd1a,
Dennd1b, Dennd2c, Dennd2d, Dennd4a, Dennd4b, Dennd4c, Dennd5a, Dennd6a, Dennd6b, Denr, Depdc5, Dera, Derl1, Derl2, Derpc, Desi1, Desi2, Det1, Dexi, Dffb, Dgat1, Dgat2, Dgcr2, Dgka, Dgkd,
Dgkq, Dgkz, Dglucy, Dguok, Dhcr7, Dhdds, Dhodh, Dhps, Dhrs1, Dhrs11, Dhrs13, Dhrs7, Dhrs7b, Dhrs9, Dhx16, Dhx29, Dhx30, Dhx33, Dhx34, Dhx35, Dhx36, Dhx37, Dhx38, Dhx40, Dhx8,
Dhx9, Diaph1, Diaph3, Dicer1, Dido1, Dimt1, Dip2a, Dip2b, Dipk1a, Dis3, Dis3l2, Dixdc1, Dkc1, Dlat, Dld, Dlgap4, Dlgap5, Dll3, Dlst, Dmac1, Dmac2, Dmac2l, Dmap1, Dmtf1, Dmwd,
Dmxl1, Dnaaf1, Dnaaf10, Dnaaf19, Dnaaf5, Dnah1, Dnah11, Dnah17, Dnah2, Dnai1, Dnai3, Dnai4, Dnai7, Dnaja1, Dnaja2, Dnaja3, Dnajb1, Dnajb11, Dnajb12, Dnajb14, Dnajb2, Dnajb4, Dnajb5, Dnajb6, Dnajb9,
Dnajc1, Dnajc10, Dnajc11, Dnajc12, Dnajc13, Dnajc14, Dnajc15, Dnajc16, Dnajc17, Dnajc19, Dnajc2, Dnajc24, Dnajc25, Dnajc27, Dnajc3, Dnajc30, Dnajc5, Dnajc6, Dnajc7, Dnajc8, Dnajc9, Dnal4, Dnali1, Dnase2a, Dnhd1,
Dnlz, Dnm1l, Dnm2, Dnm3, Dnmt1, Dnmt3a, Dnpep, Dnph1, Dntt, Dnttip1, Dnttip2, Dock10, Dock4, Dock5, Dock6, Dock9, Dohh, Dok2, Dolk, Dolpp1, Donson, Dop1a, Dop1b, Dot1l, Dpagt1,
Dpcd, Dpep2, Dpf2, Dph1, Dph2, Dph3, Dph5, Dph6, Dph7, Dpm1, Dpm2, Dpm3, Dpp3, Dpp7, Dpp8, Dpp9, Dpy19l1, Dpy19l3, Dpy19l4, Dpysl2, Dr1, Dram1, Dram2, Drap1, Drc1,
Drc3, Drc8, Drd5, Drg1, Drg2, Drosha, Dst, Dstyk, Dtd1, Dtd2, Dtl, Dtnb, Dtwd1, Dtwd2, Dtx1, Dtx2, Dtx4, Dtymk, Duox2, Duoxa2, Dus1l, Dus2, Dus4l, Dusp1, Dusp10,
Dusp11, Dusp12, Dusp13, Dusp16, Dusp18, Dusp19, Dusp2, Dusp22, Dusp23, Dusp4, Dusp5, Dusp6, Dusp7, Dut, Dux, Dvl1, Dvl2, Dvl3, Dxo, Dym, Dync1h1, Dync1i2, Dync1li1, Dync1li2, Dync2h1,
Dynll1, Dynll2, Dynlrb1, Dynlrb2, Dynlt1, Dynlt2b, Dynlt4, Dynlt5, Dyrk1b, Dyrk3, Dzank1, Dzip3, E130208F15Rik, E2f1, E2f2, E2f3, E2f4, E2f6, E2f7, E2f8, E4f1, Eaf1, Eaf2, Eapp, Ebna1bp2,
Ebp, Ebpl, Ecd, Ece2, Ech1, Echdc1, Echdc3, Echs1, Eci2, Ecm1, Ecpas, Ecsit, Ect2, Edc3, Edc4, Edem1, Edem2, Edem3, Edf1, Edrf1, Eea1, Eed, Eef1a1, Eef1akmt1, Eef1akmt2,
Eef1akmt3, Eef1akmt4, Eef1b2, Eef1d, Eef1e1, Eef1g, Eef2, Eef2k, Eef2kmt, Eefsec, Eepd1, Efcab11, Efcab14, Efcab7, Efemp2, Efl1, Efna1, Efnb1, Efr3a, Eftud2, Egf, Egln1, Egln2, Egr2, Ehbp1l1,
Ehd1, Ehd4, Ehmt1, Eid2b, Eif1, Eif1a, Eif1ad, Eif1ax, Eif2a, Eif2ak1, Eif2ak2, Eif2ak3, Eif2ak4, Eif2b1, Eif2b2, Eif2b3, Eif2b4, Eif2b5, Eif2s1, Eif2s2, Eif2s3x, Eif3a, Eif3b, Eif3c, Eif3d,
Eif3e, Eif3f, Eif3g, Eif3h, Eif3i, Eif3j1, Eif3k, Eif3l, Eif3m, Eif4a1, Eif4a2, Eif4a3, Eif4b, Eif4e, Eif4e2, Eif4ebp2, Eif4enif1, Eif4g1, Eif4g2, Eif4h, Eif5, Eif5a, Eif5b, Eif6, Eipr1,
Elac2, Elapor1, Elavl1, Elf1, Elf2, Elf4, Elfn1, Elk1, Elk4, Ell, Ell2, Ell3, Elmo1, Elmo2, Elmod2, Elmod3, Eloa, Elob, Eloc, Elof1, Elovl1, Elovl4, Elovl5, Elovl6, Elp1,
Elp2, Elp3, Elp4, Elp6, Emb, Emc1, Emc10, Emc2, Emc3, Emc4, Emc6, Emc7, Emc8, Emc9, Emd, Eme1, Eme2, Emg1, Eml3, Eml4, Emp1, Emp3, Enc1, Endov, Engase,
Enkur, Eno1, Eno2, Enoph1, Enpep, Enpp4, Ensa, Enthd1, Entpd1, Entpd6, Entpd7, Entr1, Entrep3, Eny2, Eomes, Ep300, Ep400, Epb41, Epb41l1, Epb41l2, Epb41l4b, Epc1, Epg5, Epha2, Ephb6,
Ephx4, Epm2aip1, Epn1, Epo, Eprs1, Eps15, Eps15l1, Eps8, Eps8l1, Eps8l2, Epsti1, Eral1, Erap1, Erbin, Erc1, Ercc1, Ercc2, Ercc3, Ercc6l, Ercc6l2, Ercc8, Erfe, Erg28, Ergic2, Ergic3,
Erh, Eri1, Eri2, Erich1, Erlec1, Erlin1, Erlin2, Ermp1, Ern1, Ero1a, Erp29, Erp44, Errfi1, Esco1, Esco2, Esd, Esf1, Espl1, Espn, Esr1, Esr2, Esrra, Ess2, Esyt1, Esyt2,
Etf1, Etfdh, Etfrf1, Etnk1, Ets1, Etv4, Etv5, Etv6, Evi2a, Evi2b, Evi5l, Evl, Ewsr1, Exd1, Exd2, Exo5, Exoc1, Exoc2, Exoc3, Exoc4, Exoc5, Exoc7, Exoc8, Exog, Exosc1,
Exosc2, Exosc3, Exosc4, Exosc5, Exosc7, Exosc8, Exosc9, Ext1, Extl3, Eya2, Eya3, Ezh1, Ezh2, F2r, F2rl1, F2rl2, F2rl3, F3, F8, F830016B08Rik, Faap100, Faap20, Faap24, Fadd, Fads6,
Faf1, Faf2, Fahd1, Fahd2a, Faim, Fam107b, Fam110a, Fam110b, Fam117a, Fam120a, Fam120b, Fam120c, Fam124a, Fam124b, Fam131a, Fam133b, Fam13b, Fam149b, Fam151b, Fam161b, Fam162a, Fam168a, Fam168b, Fam169b, Fam174a,
Fam174c, Fam187b, Fam193a, Fam193b, Fam204a, Fam20b, Fam216a, Fam219a, Fam219b, Fam220a, Fam227b, Fam229b, Fam234a, Fam234b, Fam240a, Fam32a, Fam3c, Fam43a, Fam50a, Fam53a, Fam53b, Fam53c, Fam72a, Fam76a, Fam76b,
Fam8a1, Fam90a1b, Fam98a, Fam98c, Fan1, Fancc, Fancd2, Fancf, Fanci, Fancl, Fancm, Far1, Farp1, Farp2, Farsa, Fas, Fasl, Fasn, Fastk, Fastkd1, Fastkd2, Fastkd5, Fau, Fbf1, Fbh1,
Fbl, Fbrsl1, Fbxl12, Fbxl13, Fbxl17, Fbxl18, Fbxl19, Fbxl20, Fbxl3, Fbxl4, Fbxl5, Fbxl6, Fbxl8, Fbxl9, Fbxo10, Fbxo11, Fbxo17, Fbxo21, Fbxo22, Fbxo24, Fbxo27, Fbxo28, Fbxo3, Fbxo30, Fbxo31,
Fbxo32, Fbxo33, Fbxo34, Fbxo36, Fbxo38, Fbxo4, Fbxo42, Fbxo45, Fbxo46, Fbxo48, Fbxo5, Fbxo9, Fbxw11, Fbxw2, Fbxw4, Fbxw5, Fbxw7, Fbxw8, Fbxw9, Fcho1, Fchsd1, Fchsd2, Fcmr, Fcrl1, Fdft1,
Fdps, Fdx2, Fdxacb1, Fdxr, Fech, Fem1a, Fem1b, Fem1c, Fen1, Ferry3, Ffar2, Ffar4, Fgd3, Fgd5, Fgf15, Fgf18, Fgf9, Fgfr1op2, Fggy, Fgl2, Fgr, Fh1, Fhad1, Fhdc1, Fhip1b,
Fhit, Fhl4, Fhod1, Fibp, Fig4, Fignl1, Filip1, Fimp1, Fip1l1, Fis1, Fitm2, Fiz1, Fkbp14, Fkbp15, Fkbp1a, Fkbp2, Fkbp3, Fkbp4, Fkbp5, Fkbp7, Fkbp8, Flad1, Flcn, Flna, Flnb,
Flot1, Flt3l, Flvcr1, Flvcr2, Flywch1, Flywch2, Fmc1, Fmnl1, Fmnl3, Fmo5, Fmr1, Fn3k, Fnbp1, Fnbp4, Fndc1, Fndc3a, Fnip1, Fnip2, Fnta, Fntb, Focad, Fos, Fosb, Fosl1, Fosl2,
Foxa1, Foxa3, Foxd2, Foxj1, Foxj3, Foxk2, Foxm1, Foxn2, Foxn3, Foxo1, Foxo3, Foxp1, Foxp4, Foxred1, Foxred2, Fpgs, Fpgt, Fra10ac1, Frat1, Frat2, Frg1, Frg2f1, Frmd4a, Frmd6, Frs3,
Fry, Fscn1, Fsip1, Fth1, Ftl1, Ftsj1, Ftsj3, Fubp1, Fubp3, Fuca1, Fundc2, Fundc2b, Furin, Fus, Fut2b, Fut7, Fut8, Fuz, Fv1, Fxr1, Fxr2, Fxyd5, Fyco1, Fyn, Fyttd1,
Fzd5, Fzd7, Fzr1, G2e3, G3bp1, G3bp2, G6pc3, G6pdx, Gaa, Gabarapl1, Gabarapl2, Gabbr1, Gabpa, Gabpb1, Gabpb2, Gad2, Gadd45a, Gadd45b, Gadd45g, Gak, Gale, Galk1, Galk2, Galns, Galnt11,
Galnt12, Galnt2, Galnt3, Galnt4, Galr1, Galt, Gan, Ganab, Ganc, Gap43, Gapdh, Gapvd1, Gar1, Garin1a, Garin3, Garin5a, Gars1, Gart, Gas2, Gast, Gata1, Gata3os, Gata3un, Gatad1, Gatad2a,
Gatad2b, Gatb, Gatc, Gatd1, Gatd3a, Gba1, Gba2, Gbe1, Gbf1, Gbp10, Gbp2, Gbp4, Gbp5, Gbp6, Gbp7, Gbp8, Gbp9, Gca, Gcc1, Gcc2, Gcfc2, Gch1, Gclm, Gcn1, Gcnt1,
Gcnt2, Gcnt4, Gdap2, Gdf5, Gdf9, Gdi2, Gdpgp1, Gem, Gemin2, Gemin4, Gemin6, Gemin7, Gen1, Get1, Get3, Get4, Gfap, Gfm1, Gfm2, Gfod1, Gfod2, Gfpt1, Gfpt2, Gfra1, Gfus,
Gga1, Gga3, Ggct, Ggcx, Ggn, Ggnbp1, Ggnbp2, Ggps1, Ggt1, Ggt5, Ggt6, Ggt7, Ggta1, Gh, Ghitm, Gid4, Gid8, Gigyf2, Gimap1, Gimap4, Gimap5, Gimap6, Gimap7, Gimap8, Gimap9,
Gin1, Ginm1, Gins1, Gins2, Gins3, Gins4, Gipc1, Gipc2, Git1, Git2, Gja5, Gk5, Gkap1, Gla, Glb1l, Glcci1, Glce, Gle1, Glg1, Gli1, Glipr1, Glipr2, Glis2, Glis3, Glmn,
Glod4, Glrx, Glrx2, Glrx5, Gls, Gls2, Glt8d1, Gltp, Glud1, Glul, Glyr1, Gm10190, Gm10382, Gm10428, Gm10642, Gm10644, Gm10699, Gm10715, Gm10717, Gm10719, Gm10720, Gm10722, Gm10778, Gm10840, Gm10941,
Gm10961, Gm11168, Gm11175, Gm12258, Gm16181, Gm16253, Gm19684, Gm20390, Gm20422, Gm20431, Gm20449, Gm20458, Gm20503, Gm20517, Gm20518, Gm20661, Gm20695, Gm20715, Gm21738, Gm21974, Gm21985, Gm21992, Gm26566, Gm2663, Gm26920,
Gm26938, Gm26965, Gm27021, Gm27029, Gm28036, Gm28041, Gm28042, Gm28044, Gm28047, Gm28051, Gm28053, Gm28557, Gm28778, Gm29094, Gm29394, Gm29427, Gm29609, Gm2a, Gm3336, Gm3625, Gm37988, Gm42688, Gm42878, Gm42957, Gm43302
